Disease: neurodevelopmental disorder with poor growth, spastic tetraplegia, and hearing loss
Species: Xenopus laevis
Database: Alliance of Genome Resources disease annotations
Description: An autosomal recessive intellectual developmental disorder that is characterized by poor growth, spastic tetraplegia, and hearing loss and that has material basis in homozygous mutation in the PSMC1 gene on chromosome 14q32.
Identifier: DOID:0081324
Synonyms: Birk-Aharoni syndrome; BKAH; NEDGTH
Parent terms: is a autosomal recessive intellectual developmental disorder; is a quadriplegia; is a Hearing Loss; is a Growth Disorders
Evidence codes: IEA electronic annotation

Associated genes (2):
- psmc1.L (proteasome 26S subunit, ATPase 1 L homeolog): implicated via orthology, IEA based on PSMC1 (Hsa)
- psmc1.S (proteasome 26S subunit, ATPase 1 S homeolog): implicated via orthology, IEA based on PSMC1 (Hsa)
